# cell-substrate junction

Organism: Homo sapiens
Source: Harmonizome dataset COMPARTMENTS Curated Protein Localization Evidence Scores
Set type: cellular component
Association: protein-cellular component associations by integrating evidence from manual literature curation
Measurement: association by literature curation

A cell junction that forms a connection between a cell and the extracellular matrix. (Gene Ontology, GO_0030055)

Genes (364):
YWHAZ RPLP1 RPLP0 DDR2 TES LMO7 AFAP1 LASP1 SCARB2 RPLP2 CDC42 MSN SNAP23 CTNNB1 HMGA1 CNN1 CNN3 CNN2 RPL13A TNC RRAS SPRY4 EGFR ARHGEF7 NEXN
ENAH YES1 PLEC CSRP1 CSRP2 AKAP12 NPM1 ADGRE5 LIMA1 PDLIM1 RAB10 NECTIN2 EHD3 PDIA3 ARPC1A DIXDC1 CD99 RPL31 CAP1 HSP90B1 LIMD1 PTK2 PTK7 FBLIM1 MISP
ACTR3 VCL RAC1 RAC2 FOCAD FLOT1 FLOT2 HACD3 P4HB EFNB2 MAP2K2 MAP2K1 ACTR2 S100A7 RPL30 BSG SDCBP CAT FBLN7 SNTB2 SNTB1 CORO1B RPL38 CD151 TPM4
RPS3A KIF23 FERMT1 RAB21 TNS3 TNS1 TNS4 ALCAM CORO1C ARPC3 TSPAN4 TSPAN9 PDCD6IP HSPA5 HSPA9 HSPA8 RPS4X VASP TRIOBP MRC2 LAMTOR3 ARPC2 ARPC5 LAP3 PACSIN2
PALLD PDPK1 PTK2B IQGAP1 RPS7 RPS5 PIP5K1A CAPN5 CAPN2 CAPN1 NFASC PARVB PARVA PI4KA PIP5K1C DPP4 STX16 RPS3 RPS2 RPS9 RPS8 RPL27 RPL23 RPL22 ADD1
RPL10A CD9 RPS17 RPS16 RPS15 RPS14 RPS19 RPS18 RDX ERBIN RPS10 RPS11 RPS13 DNM2 CFL1 GJA1 PLAUR NCSTN AHNAK CLTC MPRIP VIM ARF1 SLC9A1 FAP
PCBP2 GSN PABPC1 DLC1 PPP1CB PPP1CC L1CAM ILK RPL19 ARF6 CD44 CD46 PAK4 PAK1 GRB7 TEK RPL18 ZYX ITGA11 PROCR ARPC5L CDH13 HNRNPK CD59 CD99L2
HSPG2 KRAS RPS29 DAB2 NEDD9 TGFB1I1 DST SCARF2 RPL37A PVR COL17A1 MAPK3 MAPK1 ADAM9 RPL8 RPL9 FHL2 FHL3 FHL1 SYNE1 SYNE2 FLNA CTNNA1 PLAU ACTC1
LAYN HSPA1A RPL6 RPL4 RPL5 RPL3 RPL7 JAK1 MCAM HSPA1B B2M ITGA8 SORBS3 EPB41L2 ADAM10 G3BP1 CDC42EP1 CYFIP1 ACTN1 ACTN4 RPL12 DAG1 PRKAR2A ITGA1 ITGA2
ITGA3 ITGA4 ITGA5 ITGA6 ITGAV IGF2R EZR GDI2 CALR PPIB PPIA EPHA2 ZFYVE21 SLC4A2 ITGB1 ITGB3 ITGB5 DOCK7 YWHAE YWHAG FLRT2 FAT1 FERMT2 RPL7A NRP1
SYNPO2 YWHAQ YWHAB ITGB4 ARHGEF2 RALA CASK ANXA1 ANXA5 ANXA6 PGM5 PPP1R12A PXN TGM2 NCKAP1 RRAS2 CDH2 ACTB PPFIBP1 NHS ATP6V0C CD81 FES SVIL THY1
TNS2 RHOB RHOA RHOG CTTN ENG FLT1 TLN2 TLN1 GIT2 GIT1 NUMB MMP14 PFN1 HYOU1 GNB2 FLNB FLNC LPP ICAM1 JUP LIMS1 FZD2 ASAP3 FZD1
TWF1 PEAK1 PDGFRB PRUNE1 CSPG4 CAV1 HSPB1 MARCKS TRIP6 NHERF2 RND3 MPZL1 LIMS2 MME ARHGAP22 LPXN ARHGAP24 RPS18P12 GNA12 GNA13 SDC1 NUP214 ACTN2 EVL BCAR1
MDC1 MYH6 PNMA1 SORBS1 MYH7 CDH1 PDLIM7 PPFIA1 PDLIM2 EBAG9 COP1 PTPRC REXO2 ZNF185 SENP1 TADA1 LIG4 KIF22 LUC7L3 AIF1L HCK LMLN C2CD4B NRAP KDM4B
AATF TRPV4 LCP1 SDC4 AJUBA ITGA7 LIMK1 CIB2 ITGA2B SMPX EPB41L5 NOX4 ZNF384 NEURL2
